Organism: Homo sapiens
Source: UniBind robust binding sites (part 7 of 13)
Method: ChIP-seq peaks with a well-placed motif match, within 1000 bases of a transcription start site; from most of the collection's experiments

Genes with a site, most supported first, continued:
CYB5R3, UPK3A, MIR4763, MIRLET7B, CDPF1, ENSG00000289858, PIM3, MAPK12, PLXNB2, DENND6B, MIOX, CHKB, CHKB-DT, MAPK8IP2, CNTN4, DNAJC19P4, CAMK1, EMC3, ENSG00000291224, LOC102723663, ATG7, ENSG00000236062, ENSG00000290072, CRIP1P1, WNT7A,
ENSG00000228242, AC090945.1, DPH3, OXNAD1, UBE2E1, AC112211.1, LINC02033, ENSG00000236411, MYD88, XYLB, ACVR2B, LOC124906232, GASK1A, TMEM42, MIR564, SACM1L, ENSG00000230530, AC099782.2, ALS2CL, PTH1R, CSPG5, ENSG00000285416, QARS1, C3orf62, AMIGO3,
PARP3, RRP9, ENSG00000280003, STAB1, UQCC5, RFT1, ARHGEF3-AS1, PDHB, AC119424.1, LRIG1, GPR27, ENSG00000285708, LINC02018, CAP1P1, LINC00971, FCF1P3, DZIP3, PLCXD2, AC117509.1, TAGLN3, ENSG00000279349, CD200R1L, CD200R1, AC128687.2, AC092468.1,
ARHGAP31, ILDR1, ENSG00000242531, MIR7110, MIR5092, TXNRD3, MGLL, RNU2-37P, RUVBL1-AS1, ENSG00000290001, RPL32P3, AC083799.1, ASTE1, NEK11, NUDT16L2P, DNAJC13, NPHP3, NPHP3-AS1, NPHP3-ACAD11, AC079942.1, ENSG00000286396, FOXL2, FOXL2NB, XRN1, PLS1,
TRPC1, AC072028.1, PLSCR4, RNF13, TSC22D2, ENSG00000239265, GPR87, P2RY12, AC068985.1, PLCH1, MISO1, AC104472.5, KCNAB1, LEKR1, IL12A, C3orf80, RPL22L1, PLD1, NAALADL2, ENSG00000231888, AC084211.1, VWA5B2, MIR1224, IL1RAP, GMNC,
HES1, PCYT1A, DYNLT2B, TM4SF19-AS1, ENSG00000272741, MELTF-AS1, IDUA, MXD4, ENSG00000248840, ENSG00000280310, ENSG00000288588, BLOC1S4, GRPEL1, LCORL, STIM2, AC093689.1, LOC124900183, AC107398.3, FRYL, OCIAD1, FIP1L1, ENSG00000282278, PAICS, PPAT, ENSG00000205682,
MTCO3P27, AC021146.12, SHROOM3, RNU6-145P, SOWAHB, LINC00989, PRDM8, WDFY3-AS2, HSD17B11, DMP1-AS1, SNCA, HPGDS, STPG2, ADH5, LOC100507053, DNAJB14, H2AZ1, NFKB1, LRRC37A15P, KRT8P46, RNU6-733P, OSTC, ETNPPL, SYNPO2, PRDM5,
TNIP3, ENSG00000251526, RPL21P50, ENSG00000248209, HSPA4L, ENSG00000249302, GUSBP5, LRAT, NPY2R, ENSG00000250538, NPY5R, CPE, SPOCK3, AC079768.2, HMGB2, ENSG00000288728, SPATA4, NEIL3, AC079226.1, PDLIM3, TLR3, AHRR, LPCAT1, IRX4, IRX2,
ENSG00000186493, RN7SKP73, LINC01018, FBXL7, MARCHF11-AS1, MARCHF11, AC106744.2, MTMR12, C1QTNF3, ENSG00000248587, AC008964.1, FBXO4, AC008875.3, EMB, PARP8, ENSG00000289056, RNA5SP185, LINC02225, ENSG00000276233, ZSWIM6, ADAMTS6, AK6, RAD17, TAF9, AC116337.4,
GCNT4, SV2C, ENSG00000248127, SCAMP1-AS1, MTX3, LINC01337, AC008885.2, RN7SKP295, LYSMD3, AC123595.2, AC123595.1, GLRX, ENSG00000251513, ENSG00000250331, CHD1, LOC100289230, LOC105379100, MAN2A1, SLC25A46, COMMD10, ENSG00000271918, ENSG00000249904, LINC02039, AC011416.3, ENSG00000248799,
SLC22A5, MIR3936HG, KIF3A, SEPTIN8, ZCCHC10, ENSG00000287054, SPOCK1, PKD2L2, AC113382.2, ENSG00000289155, NRG2, ZMAT2, PCDHA4, ENSG00000228737, FGF1, DPYSL3, C5orf46, AC116312.1, AFAP1L1, MIR378A, TCOF1, SLC36A1, GLRA1, MIR378H, LINC02202,
TTC1, PTTG1, SPDL1, AC110011.1, BNIP1, ENSG00000253172, ENSG00000270839, NOP16, HIGD2A, COL23A1, CLK4, ZNF354B, ZNF354C, LOC100420514, NQO2-AS1, NQO2, SERPINB8P1, ENSG00000272277, CDYL, SNRNP48, TXNDC5, MIR5689HG, LINC02522, GFOD1, AL353152.1,
5S_rRNA, ENSG00000274212, GMPR, RBM24, ENSG00000287559, CAP2, NHLRC1, ENSG00000227803, MBOAT1, AL512380.2, C6orf62, ENSG00000288851, SLC17A3, H1-4, ENSG00000289117, H2BC6, H3C6, BTN2A2, ENSG00000290055, LINC01012, ENSG00000224157, TRIM27, MDC1, ATP6V1G2-DDX39B, CSNK2B,
GPANK1, ENSG00000263020, WHR1, DXO, B3GALT4, PFDN6, WDR46, RGL2, ENSG00000289100, DAXX, HMGA1, ENSG00000288879, SNRPC, ARMC12, ENSG00000232909, ETV7, ENSG00000224666, PI16, GLO1, TAF8, TBCC, CNPY3, ENSG00000287825, PTK7, ENSG00000287055,
AL359813.2, DLK2, POLR1C, AL136131.2, MRPL14, SLC29A1, SLC35B2, NFKBIE, DRC5, RUNX2, ENSG00000271857, ENSG00000225613, PAQR8, TRAM2, TRAM2-AS1, GSTA4, ENSG00000219163, ENSG00000231441, ZNF451, LINC00680, LOC101927293, ENSG00000283352, HNRNPDP2, RIMS1, SLC17A5,
HMGN3, NT5E, RNGTT, ENSG00000289931, CCNC, LIN28B, ZBTB24, ZBTB24-DT, MARCKS, TSPYL4, MCM9, GJA1, ENSG00000218180, RNF217, TRMT11, L3MBTL3, AL355581.1, SNORD101, AL450270.1, LINC02941, LTV1, RAET1E-AS1, LRP11, ENSG00000213091, ULBP3,
TIAM2, ENSG00000220347, ZDHHC14, SYNJ2, SERAC1, GTF2H5, DYNLT1, EZR, MRPL18, TCP1, LPAL2, ENSG00000217557, RPL37AP4, AL354892.1, AL354892.2, DLL1, LINC03014, LINC03015, PDGFA-DT, CYP2W1, GPR146, TTYH3, GNA12, PFDN4P1, AP5Z1,
WIPI2, AC092171.4, AC004895.1, RAC1, DAGLB, INTS15, ICA1, NXPH1, CRPPA, RAD17P1, SP8, TOMM7, ENSG00000286703, SNHG26, ENSG00000234999, LINC03095, HOXA3, ENSG00000277966, CREB5, AC018637.1, ENSG00000228770, EPDR1, TRGC2, ENSG00000290084, TRGV7,
ENSG00000188185, ENSG00000290065, AC005537.1, MIR6837, CCM2, AC073115.1, DDC-AS1, DDC, ENSG00000223475, ENSG00000227910, ENSG00000287588, ZNF92, ENSG00000289015, LIMK1, CLIP2, ENSG00000287815, GTF2I, RCC1L, ENSG00000213549, SRRM3, ZP3, MAGI2-AS3, CACNA2D1, RUNDC3B, CLDN12,
ENSG00000273299, LINC02932, PEX1, RBM48, ASNS, NPTX2, ENSG00000288889, ARPC1A, ENSG00000284292, LOC105375421, PTCD1, CPSF4, ZKSCAN5, GJC3, AC004522.3, TAF6, CNPY4, TRAPPC14, PMS2P1, ENSG00000272752, ENSG00000290682, NYAP1, AC092849.3, MOSPD3, FBXL13,
ENSG00000224415, PSMC2, CTB-30L5.1, DNAJB9, THAP5, LSMEM1, MET, RNA5SP241, CADPS2, AC000372.1, ARF5, RBM28, RNU7-27P, RNU7-54P, METTL2B, CALU, IRF5, NUP205, RPS17P12, TRBV14, TRBV30, ENSG00000289938, EPHB6, ZNF783, ZNF862,
REPIN1, ZNF775, NUB1, ENSG00000239911, DNAJB6, ENSG00000290357, RNU7-55P, MTMR9, AF131216.4, ZDHHC2, LOC124900256, AC015468.3, TNFRSF10A, TNFRSF10A-DT, NKX3-1, EBF2, SCARA5, RBPMS, GSR, AC068672.1, AF279873.3, ENSG00000289104, PRKDC, RGS20, TGS1,
TMEM68, UBXN2B, ENSG00000254119, YTHDF3, CYP7B1, AC104232.3, ARFGEF1-DT, ENSG00000247570, MSC-AS1, TMEM70, RNU6-1300P, ENSG00000270866, LINC01109, PEX2, ENSG00000288756, PKIA, MIR5708, PAG1, LOC105375924, ENSG00000289242, SLC10A5, PSMC2P2, CA13, CA2, ENSG00000253549,
ENSG00000253553, RNU6-925P, OSGIN2, TMEM64, CIBAR1, RBM12B, RBM12B-DT, RBM12B-AS1, CDH17, GEM, TP53INP1, TSPYL5, SPAG1, AC027373.1, ENSG00000254644, ENSG00000251003, HAS2-AS1, HAS2, SACK1A, ENSG00000253258, ZHX1, FAM91A1, NDUFB9, TATDN1, MIR1205,
EFR3A, COL22A1, RNA5SP278, AC134682.1, LOC101928087, GPIHBP1, NAPRT, ENSG00000279605, PUF60, ENSG00000287222, EPPK1, GRINA, OPLAH, GPAA1, ENSG00000271698, COMMD5, C8orf33, RFX3, LOC105375976, LURAP1L, SH3GL2, IFNWP19, ENSG00000277653, AL157937.1, PTENP1-AS,
ENSG00000227383, ENHO, SPATA31F3, CREB3, TLN1, MIR6853, HRCT1, SPAAR, OR13C6P, GLIPR2, CLTA, AL512604.3, EBLN3P, ENSG00000255872, MIR4477A, ENSG00000172014, ANKRD20A5P, ENTREP1, CEMIP2, VPS13A-AS1, ENSG00000233713, SECISBP2, SEMA4D, ENSG00000278382, AUH,
ECM2, FAM120A, LINC02603, ENSG00000158169, PRXL2C, CTSV, MRPL50, PGAP4, FSD1L, ENSG00000259953, HDHD3, KIF12, COL27A1, MEGF9, ZNF79, RPL12, ENSG00000234705, ZDHHC12, ENSG00000223478, CRAT, LINC01503, AL157938.4, ENSG00000288841, RAPGEF1, MED22,
VAV2, BRD3, ENSG00000238058, QSOX2, DIPK1B, ENSG00000272679, CLIC3, MRPL41, DPH7, MT-TF, MT-RNR1, MT-TI, MT-ND3, MT-TG, MT-TR, MT-ND4L, GTPBP6, STS, PNPLA4, CLCN4, MSL3, TCEANC, GPM6B, RBBP7, LOC100419783,
PHKA2, ENSG00000286724, ADGRG2, EIF1AX-AS1, SAT1, SAT1-DT, LOC127933115, ZFX, MAGEB3, ENSG00000288856, ENSG00000237875, RGN, ENSG00000279528, KCND1, SMC1A, RIBC1, ENSG00000233661, ARHGEF9, ENSG00000228158, DLG3, ZMYM3, NONO, TCEAL8, NRK, RNF128,
RTL4, TUBAP6, RPL39, LOC107985694, CUL4B, APLN, LOC105373334, BCORL1, ZNF280C, ENSG00000225046, FHL1, XRCC6P2, RNA5SP525, NSDHL, FAM3A, ENSG00000232155, ENSG00000231988, TTTY14, NOC2L, AGRN, LOC100288175, INTS11, CPTP, ENSG00000289610, WRAP73,
MIR34A, H6PD, CLSTN1, AL354956.1, ENSG00000288927, AADACL4, DDI2, FBLIM1, AL355994.3, EPHA2, ENSG00000227959, FBXO42, AL049569.1, ARHGEF10L, AL137127.1, MRTO4, EMC1, ENSG00000158747, PLA2G2C, MIR6084, NBPF3, LYPLA2, SRSF10, GRHL3, ZNF593,
PIGV, NUDC, ENSG00000224311, RNU6-176P, SNHG12, AL009181.1, ADGRB2, SPOCD1, MTMR9LP, RNF19B, ENSG00000233246, OSCP1, ZC3H12A, LITATS1, CDCA8, MTF1, AL354702.2, PPIEL, PABPC4, LOC130932201, RLF, MIR30C1, ENSG00000204060, EBNA1BP2, CFAP57,
MIR6733, CDC20, CDC20-DT, MIR5584, SNORD46, BTBD19, UROD, HECTD3, MAST2, ENSG00000227857, PDZK1IP1, ENSG00000271355, TXNDC12-AS1, BTF3L4, LRRC42, ENSG00000237173, TTC4, TTC22, ENSG00000260971, LOC101926964, ANGPTL3, DEPDC1-AS1, AL035412.1, CRYZ, TYW3,
LHX8, ACADM, MSH4, AK5, AL138799.2, CTBS, GBP6, CAPNS1P1, MIR760, AL049796.1, MIR378G, ENSG00000235501, DPYD-AS1, SNX7, ENSG00000226952, ATXN7L2, GNAI3, ENSG00000290117, AL360270.3, INKA2-AS1, CAPZA1, MRPL53P1, SLC16A1, ENSG00000226419, HIPK1,
HIPK1-AS1, NRAS, CD58, IGSF3, MAN1A2, WDR3, GDAP2, REG4, ANKRD34A, POLR3GL, RNVU1-8, FMO5, ENSG00000234283, H2BC19P, MTMR11, APH1A, CTSS, MLLT11, PIP5K1A, S100A6, RAB13, ENSG00000285641, IL6R, TDRD10, SHE,
ZBTB7B, HCN3, ARHGEF2-AS1, SLC25A44, ENSG00000289593, NAXE, GPATCH4, ARHGEF11, IFI16, OR10J6P, DUSP23, KCNJ9, TOMM40L, DUSP12, AL136984.1, AL359962.1, RPL7AP19, AL031726.2, RC3H1, RC3H1-DT, RPS26P12, RABGAP1L-AS1, AL136114.1, RALGPS2, ENSG00000273062,
SOAT1, AL358393.1, RNASEL, LAMC1-AS1, PTGS2, ENSG00000273129, LINC01036, AL136987.1, MIR1278, AC097065.2, RPL34P6, INAVA, PHLDA3, IPO9, IPO9-AS1, TIMM17A, ENSG00000228288, AC098934.4, ADORA1, ENSG00000234775, SOX13, AL512306.3, AC096675.1, RAB29, AC119673.1,
PFKFB2, C1orf74, KCNH1, ENSG00000234233, NEK2, NEK2-DT, NENF, LOC105372906, LINC00210, TGFB2-OT1, AL513314.1, CCDC185, LOC102723834, ENSG00000287627, CDC42BPA, ENSG00000230005, ARF1, RAB4A, FAM89A, ENSG00000288760, SNORA14B, GNG4, RGS7, BECN2, ENSG00000279774,
LINC02897, FGFR3P6, ENSG00000290683, SH3BP5L, MIR3124, DIP2C-AS1, LINC02669, ENSG00000288922, PFKFB3-AS1, ENSG00000278982, ENSG00000271251, ENSG00000228027, PROSER2, AL355870.1, ENSG00000272853, NMT2, MALRD1-AS1, ENSG00000279029, ANKRD26, MKX, AL355501.1, MIR938, JCAD, AL359532.1, ZEB1,
ZEB1-AS1, LOC124906892, HMGB1P7, LINC00838, PARD3, CSGALNACT2, CSGALNACT2-DT, AL137026.3, OGDHL, WASHC2A, WASHC2EP, UBE2D1, AL592430.2, ENSG00000254271, LINC00845, TMEM26-AS1, CABCOCO1, AC067751.1, ENSG00000224412, MRPL35P2, ENSG00000213025, STOX1, NEUROG3, SLC29A3, MCU,
ENSG00000288559, AC073389.1, BMS1P4-AGAP5, GLUD1P3, BMS1P4, ENSG00000290737, ENSG00000272692, AC013286.1, ZMIZ1, LINC00857, KLLN, MLDHR, STAMBPL1, ENSG00000275693, IFIT3, FGFBP3, ENSG00000280485, ENSG00000276490, PAWRP1, PDLIM1, TLL2, SLIT1-AS1, LOC112268065, AL355490.2, ZDHHC16,
EXOSC1, PI4K2A, AVPI1, ZFYVE27, HPS1, ENSG00000289758, AL133353.1, ENSG00000231188, AL133215.3, DPCD, ARMH3, GBF1, NFKB2, ACTR1A, INA, GSTO2, ENSG00000232728, XPNPEP1, RN7SKP288, ADRA2A, ZDHHC6, VTI1A, RN7SL384P, LINC02674, NANOS1,
LINC03036, ENSG00000228485, TIAL1, RN7SKP167, DPYSL4, BET1L, IFITM1, TALDO1, PIDD1, DUSP8, SYT8, KCNQ1OT1, CDKN1C, ART1, TRIM68, OR51A7, TRIM6, TRIM6-TRIM34, OR52N2, TRIM3, ARFIP2, TIMM10B, ENSG00000283977, ZNF215, AC087280.2,
AP006259.1, LOC101928008, EIF4G2, LOC101928053, AC021269.3, LINC02683, PDE3B, ENSG00000290957, USH1C, UEVLD, LUZP2, ENSG00000254819, ARL14EP, ARL14EP-DT, RCN1, QSER1, ENSG00000255207, FBXO3, ABTB2, ELF5, ENSG00000254668, TTC17, AC087276.2, SYT13, SLC35C1,
LARGE2, ENSG00000289990, AMBRA1, FOLH1, GRM5P1, ENSG00000254953, UBE2L6, MS4A15, LRRC10B, SCGB1D4, POLR2G, NAA40, COX8A, ENSG00000256100, RPS6KA4, MUS81, AP006287.2, B4GAT1, SSH3, PPP1CA, CDK2AP2, ENSG00000289343, UNC93B1, CHKA, ENSG00000255236,
IGHMBP2, MRPL21, ENSG00000260877, LINC02953, CCND1, ENSG00000255539, DHCR7-DT, AP003498.2, RNA5SP342, INPPL1, LOC105369376, P2RY2, LOC124902709, P4HA3, P4HA3-AS1, AP001372.1, UVRAG, WNT11, GVQW3, TSKU, CAPN5, AP003680.1, RSF1, KCTD14, LOC124902723,
LINC02728, TENM4, DDIAS, PCF11, CCDC89, PRSS23, MIR3166, SNORA18, SNORD5, MIR1304, MRE11, ANKRD49, PIWIL4-AS1, LOC100420801, ENDOD1, RPL32P25, CEP126, MMP7, MMP10, LINC02552, RNU6-277P, GUCY1A2, ENSG00000270969, AP002433.1, ENSG00000287245,
AP003973.2, PPP2R1B, TIMM8B, SDHD, ENSG00000255292, TTC12-DT, MCAM, ENSG00000289553, LINC02744, SC5D, UBASH3B, CRTAM, JHY, CLMP, VWA5A, OR8G1, SPA17, SIAE, ENSG00000255045, CCDC15, CCDC15-DT, SLC37A2, DDX25, ADAMTS15, ENSG00000279711,
LINC02714, FKBP4, AC005865.2, ENSG00000243507, TAPBPL, NCAPD2, MRPL51, IFFO1, NOP2, AC125494.3, CDCA3, RBP5, FOXJ2, CLEC6A, AC092490.2, A2M, ENSG00000214826, PRR4, CDKN1B, HEBP1, HTR7P1, AC023790.2, GSG1, RNA5SP353, ENSG00000244573,
RN7SKP134, PLBD1, PLBD1-AS1, H2AJ, ENSG00000289909, AC007655.1, ENSG00000256157, PYROXD1, SPX, RASSF8-AS1, STK38L, BMAL2, KLHL42, MANSC4, PTHLH, AMN1, AMN1-AS1, RPLP2P4, ENSG00000256987, AC048344.4, AC121334.3, TMEM106C, ENSG00000279840, ASB8, ENSG00000269514,
CCNT1, AQP5-AS1, AC074032.1, POU6F1, KRT89P, KRT77, LOC400036, ENSG00000258036, KRT3, EIF4B, MYG1, MYG1-AS1, PRR13, ENSG00000257379, LINC03233, HOXC9, HOXC-AS1, ENSG00000250432, LINC02381, AC073896.4, LOC390332, GLI1, DCTN2, GIHCG, MON2,
LEMD3, LOC124902953, LINC02420, DYRK2, SAXO6, ENSG00000257818, AC020656.2, FRS2, RAB21, BBS10, AC079030.1, ENSG00000289040, ATP2B1-AS1, UBE2N, NDUFA12, USP44, SNRPF, SNRPF-DT, SCYL2, DEPDC4, LINC02401, ENSG00000257129, AC008119.1, ISCU, USP30,
AC007637.1, MVK, GLTP, AC007834.1, ARPC3, PHETA1, LINC02356, ALDH2, RPL6, DRC10, SDSL, ENSG00000257683, TESC, AC131159.2, SUDS3, PLA2G1B, HNF1A-AS1, CAMKK2, MIR7107, KDM2B, ORAI1, VPS37B, AC068768.1, CDK2AP1, RILPL2,
RPL27P12, AC068790.6, ENSG00000178882, LOC105370047, ENSG00000279087, ENSG00000256151, ENSG00000279128, AC140118.2, AC137590.2, AC138466.3, ENSG00000255916, ZNF26, IFT88, LOC105370103, ENSG00000238286, AL512484.1, LINC00327, LSP1P1, ENSG00000276958, WASF3, RNY1P1, GTF3A, LINC00297, KATNAL1, AL353648.1,
ALOX5AP, AL627232.1, SPART, POSTN, KBTBD6, KBTBD6-DT, KBTBD7, NAA16, ENSG00000226519, AL359706.1, RUBCNL, EBPL, ENSG00000237092, LINC00434, RBM26, RBM26-AS1, NDFIP2, MIR4500HG, LINC00559, FARP1, RPS6P23, AL355338.1, ITGBL1, SLC10A2, AL359436.1,
AL355974.1, LINC00354, F7, F10-AS2, PROZ, TMEM255B, AL512310.2, ENSG00000290702, RNASE9, LOC101929718, LINC00641, METTL3, TRAJ44, TRAJ42, TRAJ41, ENSG00000259003, ABHD4, CDH24, PSME1, MDP1, ENSG00000260669, AL161663.2, NOVA1, LINC01551, AL158058.2,
NPAS3, EGLN3, RALGAPA1, MIR4503, MIPOL1, AL110505.1, POLE2, RN7SKP193, LOC105370489, AL133485.3, ENSG00000289424, SAMD4A, KTN1-AS1, ARMH4, DACT1, SIX4, GPX2, DDX18P1, RNU2-51P, ENSG00000259109, ACOT2, MIDEAS-AS1, JDP2, ENSG00000259319, VASH1,
ISM2, RPL21P10, RPS26P48, RPL17P3, ENSG00000284959, AL136040.2, RNU6-835P, GPR68, CPSF2, NDUFB1, RIN3, SERPINA1, ENSG00000289541, MIR3173, AL356017.1, CLMN, GSKIP, LINC01550, HHIPL1, EML1, BEGAIN, SNORD114-28, SNORD114-29, AL137779.1, ENSG00000259013,
ZNF839, ENSG00000259515, RPL17P4, EIF5, ENSG00000291313, PPP1R13B, PPP1R13B-DT, LOC124903398, AL512356.4, IGHA2, IGHVIII-13-1, IGHVIII-38-1, IGHV1-67, GOLGA6L1, PAK6-AS1, AC020658.2, RPL9P27, RAD51, RAD51-AS1, DNAJC17, ZFYVE19, VPS39, ENSG00000261002, ENSG00000260282, TMEM62,
TUBGCP4, ZSCAN29, ELL3, SPG11, TRIM69, GATM, AC025580.3, LOC105370802, AC012405.1, EID1, USP50, ENSG00000259709, ONECUT1, RSL24D1, TEX9, ENSG00000285253, TCF12-DT, ENSG00000259250, ENSG00000199730, RPL21P14, RNF111, AC092757.3, RPS27L, APH1B, AC007950.1,
PPIB, ENSG00000259258, SMASR, ENSG00000259265, U3, ENSG00000259457, LINC02205, PML, STRA6, AC090826.2, CLK3, CYP1A1, CSPG4, ADAMTS7, ENSG00000291028, NMB, AC087286.1, LINC01584, ENSG00000279945, HAPLN3, ZNF710-AS1, U7, ZNF774, ENSG00000258384, AC107958.3,
SLCO3A1, AC106028.4, RGMA, LINC01581, IGF1R, RPL7P5, ADAMTS17, ENSG00000259205, LOC102723335, AXIN1, DECR2, CAPN15, ENSG00000260991, NUBP2, PKD1, MIR3180-5, ELOB, AC092117.1, FLYWCH2, TNFRSF12A, ZSCAN10, ENSG00000228146, SLX4, ENSG00000261442, RMI2,
LOC105371083, ERCC4, MIR365A, PKD1P6, AC126763.1, MIR3180-4, BMERB1, ITPRIPL2, ENSG00000261427, ENSG00000261759, ACSM3, LDAF1, CRYM, HS3ST2, LOC107984851, UBFD1, EARS2, LCMT1, LCMT1-AS1, ENSG00000290680, MVP, AC093512.1, ENSG00000260219, SEPHS2, ENSG00000288983,
FBRS, ZNF843, AC074050.2, CLUHP3, AGGF1P9, LOC100421259, HDIP1, CNEP1R1, LOC100130602, HEATR3, ENSG00000259843, ENSG00000278909, CYLD-AS1, MIR3181, AC025810.1, LINC02128, HNRNPA1L3, AC109462.1, AC009102.2, AMFR, MT1B, NLRC5, ARL2BP, KIFC3, CARMIL2,
GFOD2, NUTF2, EDC4, AC126773.6, ENSG00000271129, SNTB2, TMED6, AC009097.4, PHLPP2, PMFBP1, ZFHX3-AS1, AC099508.1, AC025287.2, KARS1, ENSG00000279991, AC040169.3, AC010551.2, CRISPLD2, AC092275.1, LINC02188, ENSG00000289423, SNAI3, GALNS, TRAPPC2L, CDH15,
DPEP1, SPATA2L, DBNDD1, DRC4, RPH3AL, ENSG00000262294, LIAT1, LOC105371430, AC015853.2, ENSG00000263300, PITPNA-AS1, MIR212, MIR132, ENSG00000262903, ANKFY1, AC118754.2, TM4SF5, PSMB6, ZFP3, ZFP3-DT, ZNF594-DT, PITPNM3, TXNDC17, KIAA0753, MED31,
C17orf100, ENSG00000267047, ENSG00000267532, SLC16A13, DVL2, ENSG00000280046, SLC25A35, MYH2, SCO1, ADPRM, HS3ST3B1, CENPV, UBB, ENSG00000225442, AC055811.1, COPS3, EPN2, MAPK7, PYY2, ENSG00000279532, SLC46A1, PIGS, AC010761.2, ENSG00000178082, AC104564.4,
GOSR1, AC127024.2, ENSG00000265743, LRRC37B, ASIC2, SLFN13, SLFN14, AC015911.9, MMP28, AATF, ENSG00000289110, AC243585.2, SOCS7, MLLT6, PSMB3, CACNB1, RPL19, MSL1, ENSG00000248807, LOC100505782, GHDC, CAVIN1, NAGLU, ENSG00000266929, TUBG1,
MPP3, MPP2, GRN, FZD2, AC005180.1, GJC1, SPATA32, WNT9B, PNPO, ENSG00000234494, HOXB8, TTLL6, ZNF652, ZNF652-AS1, NGFR, DLX4, ITGA3, PICART1, EME1, MBTD1, UTP18, MMD, ANKFN1, NOG, DYNLL2,
DYNLL2-DT, RAD51C, PRR11, GDPD1, LOC100996660, AC025048.7, ENSG00000289293, ENSG00000279713, CYB561, LIMD2, ENSG00000279369, RPL36AP48, AC007448.3, ENSG00000279917, WIPI1, AC064805.1, ENSG00000266036, MIR3615, MRPS7, GGA3, SMIM5, RECQL5, SAP30BP, ACOX1, TEN1,
TEN1-CDK3, FOXJ1, SPHK1, AANAT, RHBDF2, AC005837.4, SNHG20, SCARNA16, MIR6516, LOC400622, LINC01993, LOC124900399, SCAT1, CBX4, GAA, AC127496.3, CHMP6, BAIAP2-DT, LMTK1, ACTG1, AC139149.1, SIRT7, DUS1L, QTGAL, AP005136.3,
CBX3P2, LOC124900407, ENSG00000277447, AP001025.1, L3MBTL4-AS1, AP000897.1, ENSG00000266149, TWSG1, PPP4R1, MIR7153, CYP4F35P, AP006261.1, MIR133A1, UBE2CP2, ANKRD29, TTC39C-AS1, IMPACT, ENSG00000263862, AC021549.1, C18orf32, AC100778.3, MIR1539, SNORA37, RAB27B, TCF4-AS1,
AC090236.2, MIR122HG, ALPK2-AS1, LINC03110, AC090409.2, AC105094.2, ATP9B, PARD6G, R3HDM4, POLR2E, GAMT, GADD45B, SLC39A3, ENSG00000267001, SGTA, TLE5, FUT5, RFX2, ENSG00000267299, ENSG00000214347, KHSRP, CD70, PEX11G, RAB11B, RAB11B-AS1,
ZNF699, PIN1, PIN1-DT, S1PR2, AC011511.3, C19orf38, SMARCA4, DOCK6, SWSAP1, ZNF627, ZNF823, ENSG00000257355, ZNF878, TRIR, HOOK2, PRDX2, RNASEH2A, ENSG00000267598, C19orf53, AC008686.1, ZSWIM4, PODNL1, DCAF15, LOC124904642, PTGER1,
ADGRE3, ZNF333, AKAP8L, OR10H5, C19orf44, CALR3, CHERP, AC008764.6, GTPBP3, SLC27A1, SLC5A5, ENSG00000279617, TSSK6, ZNF253, ZNF430, ZNF708, ZNF100, ZNF681, ZNF254, AC005381.1, ZNF536, AC005597.1, ZNF507, TDRD12, AC008736.2,
PEPD, CHST8, KCTD15, LSM14A, LINC00904, FXYD1, ENSG00000279619, USF2, IGFLR1, U2AF1L4, PSENEN, ENSG00000267120, LIN37, ARHGAP33, NFKBID, ALKBH6, ENSG00000248101, LOC101927572, ENSG00000280023, ZNF850, ZNF850-DT, ZNF585B, ZNF781, RPS16, PRX,
SERTAD1, AC010271.2, NUMBL, ACTMAP, ENSG00000271299, AXL, DMAC2, RABAC1, MEGF8, CEACAM1, XRCC1, PINLYP, ZNF221, ZNF230, ZNF230-DT, ZNF284, ENSG00000267173, ZNF285, ZNF180, CLASRP, MARK4, POLR1G, MIR330, EML2-AS1, SIX5,
FOXA3, MYPOP, IGFL1, AC006262.3, STRN4, FKRP, SAE1, MIR3190, MIR3191, LOC124904731, BICRA, LIG1, ZSWIM9, AC011466.1, CA11, HSD17B14, BAX, LHB, FLT3LG, ENSG00000273189, CPT1C, ZNF473CR, ZNF473-AS1, KLK1, KLK15,
KLK11, ZNF175, FPR1, ZNF432, AC011468.5, ZNF766, ZNF880, ZNF347, ENSG00000291131, MIR516A2, LENG8-AS1, AC010327.7, PPP6R1, BRSK1, AC008735.1, NLRP5, LINC01864, ZNF471, ZNF772, ENSG00000268163, ENSG00000268266, ZNF671, ZNF587, ZNF814, ZSCAN1,
ZNF329, ENSG00000267858, LINC01875, AC105450.1, RNASEH1, RNASEH1-DT, ENSG00000286905, ENSG00000290050, AC093904.4, YWHAQ, LOC101929691, ENSG00000257135, RAD51AP2, GEN1, HS1BP3-IT1, KLHL29, WDCP, TP53I3, ITSN2, AC013267.2, ENSG00000224220, SELENOI, NRBP1, LOC105374378, ALK,
LBH, CAPN13, GALNT14, NDUFAF7, CEBPZ, ENSG00000235848, CYP1B1, CYP1B1-AS1, RNU4-63P, EML4-AS1, MTA3, AC010883.1, CAMKMT, SRBD1, PRKCE, EPAS1, ERLEC1, ENSG00000115239, ENSG00000237887, EFEMP1, ENSG00000271894, LOC124900539, USP34, USP34-DT, ENSG00000289943,
PPP3R1-AS1, GKN2, MXD1, PCBP1, OR7E91P, EMX1, TPRKB, TET3, WDR54, ENSG00000159239, C2orf81, LOC102724497, HK2, POLE4, ENSG00000200890, ENSG00000229498, POLR1A, RNF103, EIF2AK3-AS1, ENSG00000233037, ENSG00000291176, CNNM4, ANKRD39, ACTR1B, MGAT4A,
LINC01849, LINC01870, ENSG00000281162, IL1R2, TMEM182, AC068057.1, LOC124900520, SULT1C3, GCC2, RPL39P16, ENSG00000259863, SLC30A6P1, ZC3H8, DPP10, TMEM37, GYPC, UGGT1, ENSG00000289982, HS6ST1, RNU6-127P, LYPD1, NCKAP5, ENSG00000228098, HNMT, ENSG00000231758,
ENSG00000279166, ORC4, KIF5C, ENSG00000289474, LYPD6, RBM43, KCNJ3, AC061961.1, UPP2, FIGN, SCN1A, PHOSPHO2, CFAP210, AC104088.3, IFT70A, PDE11A, PRKRA, FKBP7, PLEKHA3, FSIP2, ENSG00000226747, ENSG00000237877, HIBCH, AC067945.2, TMEFF2,
LINC01825, KCTD18, ENSG00000237166, BZW1, BZW1-AS1, RNU6-312P, STRADB, TRAK2, MPP4, AC064836.3, CARF, WDR12, CYP20A1, ENSG00000289294, AC007679.1, INO80D, AC010731.2, AC007879.1, SAILR, RPSAP27, RPE, ERBB4, MARCHF4, SMARCAL1, ENSG00000235042,
ENSG00000234588, FEV, EPHA4, ITM2C, MIR1244-1, PDE6D, NPPC, KCNJ13, UGT1A5, GBX2, GBX2-AS1, NDUFA10, CAPN10, CAPN10-DT, PPP1R7, PASK, LOC105373974, LINC03100, ENSG00000291147, DEFB127, TRIB3, RAD21L1, LOC100289473, ENSG00000241690, C20orf141,
PTPRA, MRPS26, LZTS3, DDRGK1, SLC4A11, ENSG00000231071, CDS2, TASP1, AL049646.1, DTD1, RNU6ATAC34P, LINC00652, LCDR, AL121761.1, NKX2-2, FOXA2, THBD, ENSG00000286117, MCTS2, DUSP15, AL049539.1, DNMT3B, CDK5RAP1, ENSG00000288878, CDC42P1,
ENSG00000235214, EIF6, AL121895.2, MTCL2, GHRH, AL109614.1, AL359555.2, RN7SL116P, RNU2-52P, SRSF6, ENSG00000288000, PI3, PIGT, SULF2, ENSG00000237423, AL049541.1, PREX1, RNF114, PHACTR3, TAF4, RPS21, RPS21-DT, ENSG00000275437, LOC105376995, DIDO1,
AL096828.6, NKAIN4, ENSG00000273154, LKAAEAR1, ANKRD20A11P, CXADR, BTG3, ADAMTS5, MAP3K7CL, KRTAP27-1, ENSG00000218125, TIAM1-AS1, GART, CRYZL1, ENSG00000237945, KCNJ15, HMGN1, LCA5L, LOC124900472, AP001626.1, NDUFV3, ENSG00000289546, ENSG00000230061, AL133493.2, CU104787.1,
ENSG00000228122, ENSG00000237358, ATP6V1E1, DGCR5, AC004471.1, UFD1-AS1, C22orf39, AC000068.2, CDC45, PRODHLP, ENSG00000284060, ENSG00000249333, IGLV9-49, ENSG00000232603, IGLV3-22, LRRC75B, ENSG00000224806, TPST2, ENSG00000275942, MN1, PITPNB, TTC28-AS1, ENSG00000277460, DUSP18, INPP5J,
DRG1, PISD, ENSG00000285404, SLC5A4-AS1, ENSG00000236054, Z82198.1, Z99755.2, RASD2, AL022313.2, SSTR3, RAC2, SH3BP1, ENSG00000285304, ENSG00000100101, NOL12, EIF3L, TMEM184B, NPTXR, LOC124905119, MIEF1, SEPTIN3, AL021878.2, LOC101927344, PARVG, PRR5,
PHF21B, IL17REL, LRRN1, SETMAR, JAGN1, RPL13AP27, SNORA7A, HDAC11, HDAC11-AS1, ENSG00000235629, FAM194C, AC090953.2, AC090644.1, RNU6-788P, ENSG00000223791, RPL31P20, ENSG00000213871, CMTM7, TRANK1, GOLGA4-AS1, ITGA9-AS1, CTDSPL, ACAA1, ENSG00000273291, SNRK,
C3orf86P, ZNF852, KIAA1143, KIF15, SLC6A20, ENSG00000288720, ENSG00000288718, CCDC51, TMA7, PFKFB4, SLC25A20, IP6K1, TRAIP, MST1R, AC105935.1, RBM5, SEMA3F-AS1, MIR5787, HYAL2, TUSC2, MANF, ENSG00000288988, RBM15B, ACY1, GLYCTK,
NT5DC2, CHDH, IL17RB, SELENOK, ENSG00000289063, CACNA2D3-AS1, LOC124909383, KCTD6, KBTBD8, AC020655.1, RNU6-1270P, RNU7-119P, ROBO2, CADM2, ENSG00000250750, PDLIM1P4, COL8A1, TOMM70, LNP1, ENSG00000239828, CIP2A, LINC00488, MIR567, QTRT2, CCDC191,
AC126182.3, PARP14, LOC124909426, ENSG00000288769, COPG1, MBD4, IFT122, RN7SKP212, MRPL3, LOC105374114, TOPBP1, ENSG00000291042, EPHB1, DBR1, PIK3CB, ENSG00000249540, ENSG00000240246, RNU6-720P, ENSG00000238755, LINC00880, MFSD1, AC080013.5, IQCJ, LOC124900554, LINC02067,
AC128685.1, ENSG00000239238, AC026353.1, CLDN11, ENSG00000285218, EIF5A2, AC061708.1, LOC102724479, TNFSF10, ENSG00000224611, NLGN1, AC008180.2, RNU6-681P, ENSG00000240429, LOC124906348, EPHB3, AC107294.1, AC107294.3, DGKG, ADIPOQ, ENSG00000288794, OSTN-AS1, AC080129.1, UBXN7, PAK2,
MIR4797, ABCA11P, DGKQ, CTBP1-DT, AL121750.1, LYAR, ZBTB49, STK32B, MRFAP1L1, ENSG00000287331, LOC389199, ABLIM2, ENSG00000290015, USP17L24, ZNF518B, ENSG00000287154, NKX3-2, SLIT2, LOC124900179, ENSG00000251325, ENSG00000286596, AC016687.2, NWD2, LOC105374428, ATP8A1,
ENSG00000260519, DCUN1D4, USP46, RASL11B, RNU6-310P, AC013724.1, RPL17P19, EXOC5P1, ENSG00000285711, LOC105377261, LOC124900175, TMPRSS11B, MUC7, CXCL5, ENSG00000287037, AC098825.1, AC096759.1, CXCL9, ENSG00000270244, SEPTIN11, ENSG00000289586, AC112253.1, ENSG00000239793, RPSAP39, RNU6-774P,
WDFY3, AC131944.1, MMRN1, RAP1GDS1, ENSG00000214559, ENSG00000289532, LAMTOR3, DKK2, CYP2U1, ENSG00000248785, ENSG00000288913, ELOVL6, MIR297, ENSG00000288685, TIFA, METTL14, METTL14-DT, ENSG00000250938, EXOSC9, BLTP1, INTU, LINC02466, LINC02465, RNU6-531P, LOC105377451,
ENSG00000286320, ENSG00000290022, SMAD1-AS1, AC092435.1, ENSG00000225176, DCLK2, TMEM131L, CTSO, PSME2P3, TRIM60P14, AC080079.2, DDX60, LINC02268, VEGFC, CLDN24, AC093824.2, FAT1, LRRC14B, ENSG00000225138, TPPP, ENSG00000289088, ZDHHC11, LOC124900931, SLC12A7, ENSG00000271119,
ENSG00000291055, LOC124901165, ENSG00000250529, LOC100422687, ZNF622, ENSG00000289112, AC022113.1, LINC02217, AC022447.2, RANBP3L, WDR70, EGFLAM-AS1, AC093277.1, AC008945.2, HMGCS1, NNT, ENSG00000248092, MOCS2, MOCS2-DT, FST, HSPB3, CDC20B, ANKRD55, PSMC1P4, MIER3,
LINC03152, PPWD1, KGD4, ENSG00000250387, ENSG00000251604, LINC01331, FAM169A, ANKDD1B, ENSG00000248909, ENSG00000214890, MSH3, DHFR, ENSG00000250049, MIR583, FAM174A, FAM174A-DT, ENSG00000272523, ENSG00000289260, FER, ENSG00000288965, EPB41L4A, SRP19, PGGT1B, AC008494.3, LINCADL

Transcription factor: AR (androgen receptor)
